Organism: Homo sapiens
Source: Enrichr library Orphanet Augmented 2021
Set type: genes associated with a disease
Resource: http://www.orphadata.org/

Genes (101):
ABCA1 ADAMTS2 ADAMTS5 ADGRA2 ANGPTL2 APP ARHGEF10L ARHGEF11 ARHGEF17 ARHGEF40 BACE1 BGN C1S CALD1 CDC42BPB COL16A1 COL1A2 COL4A1 COL5A3 COL6A1 COL6A2 COL8A2 CSPG4 CST3 CTIF
CUEDC1 CYP27A1 DAAM2 DAGLA DCHS1 DENND2B DKK3 DOCK1 EFEMP2 FAM20C FBLN2 FIBIN FN1 GAS6 GASK1B GSN HTRA1 IQSEC2 ISLR ITGA7 KIF13A LAMA2 LAMB2 LPAR1 LRP1
LYNX1 MMP14 MMP2 MRAS MRGPRF MXRA5 MXRA8 NDST1 NID1 OLFML2B OLFML3 PAMR1 PDGFRA PDGFRB PHLDB1 PID1 PLD3 PLPP3 PLXNA2 PLXNB2 PTPRM PXDC1 RAPH1 RIN2 RUSC2
SASH1 SCARB2 SDC2 SDC3 SELENON SERPING1 SH3PXD2A SH3PXD2B SIRPA SNX33 SORCS2 SPARC TAGLN TGFBI THBS2 TIMP2 TIMP3 TNS1 TNS2 TNS3 TRIO VCAN WDFY3 WLS ZBTB47
ZCCHC24

Gene set: Atrophoderma vermiculata ORPHA:79100
